# enzyme activator activity

Organism: Drosophila melanogaster
Source: Gene Ontology annotations
Aspect: molecular function
Evidence codes: IBA biological aspect of ancestor; IDA direct assay; IEA electronic annotation; IMP mutant phenotype; ISS sequence or structural similarity

A molecular function regulator that increases a catalytic activity.

Genes annotated directly (7):
- fh (frataxin): enables, ISS (has input Nfs1)
- Arf4 (ADP ribosylation factor 4): enables, IDA PMID:8063793
- Sirup (Starvation-upregulated protein): enables, IMP PMID:24954416
- DCP1 (Decapping protein 1): enables, IEA
- esc (extra sexcombs): enables, IDA PMID:15776017; IBA
- Arf6 (ADP ribosylation factor 6): enables, IDA PMID:8063793
- GABPI (beta4GalNAcTB pilot): enables, IMP (has input beta4GalNAcTB) PMID:19139268

Genes annotated directly: enables, IBA (7):
mtSSB anox rudhira CG12301 Dredd CG13807 escl

Genes annotated directly: enables, ISS (5):
- Dpm2 (Dolichyl-phosphate mannosyltransferase subunit 2)
- Dpm3 (Dolichyl-phosphate mannosyltransferase subunit 3)
- GCS2beta (Glucosidase 2 beta subunit)
- Idh3b (Isocitrate dehydrogenase 3b)
- Idh3g (Isocitrate dehydrogenase (NAD(+)) 3 non-catalytic subunit gamma)

Further genes annotated to more specific terms (172):
7B2 ArfGAP1 ArfGAP3 Asap ASPP Asx barr Bdbt BHD blow Br140 bsd bur Cdc37 CdGAPr Cdk5alpha CenB1A CenG1A CG10068 CG12241 CG16896 CG1695 CG17883 CG1791 CG2104
CG31832 CG32568 CG34408 CG3703 CG40160 CG4041 CG41520 CG42450 CG42795 CG5390 CG5521 CG5916 CG6420 CG7741 CG7742 CG8155 CG8197 CG8243 CG8509 CG9062 CG9578 CG9593 chif Cks30A Cks85A
Cnep1r1 conu cort cv-c CycK CycT CycY Cyt-c-d Dap160 Dd Dhit drongo Eaf6 eIF3m Evi5 flfl Frq1 Frq2 fzr fzr2 fzy Galphaq GAPcenA GAPsec Gbeta76C
gig Git gnu Graf Iml1 Ing5 jeb ksr l(2)gl Lkb1 loco Mat1 mats Mo25 Mob2 Mob3 Naa15-16 Nf1 norpA Nprl2 ntc Orc6 Parp16 pbl PCNA
PCNA2 Pdk1 Pex12 Pgam5 pip PlexA plx PolD3 PolG2 psidin Ptpa Rab3GAP1 Rabex-5 Rac1 Rac2 RacGAP84C RanGAP RapGAP1 Ras85D RasGAP1 raskol Rbpn-5 REG Rheb RhoGAP100F
RhoGAP102A RhoGAP15B RhoGAP16F RhoGAP18B RhoGAP19D RhoGAP1A RhoGAP54D RhoGAP5A RhoGAP68F RhoGAP71E RhoGAP92B RhoGAP93B RhoGAPp190 rictor Rlip RN-tre RpLP1 Rpn13 RSG7 rsh ScsbetaA Sec23 Sin1 sky Slimp
srw Stlk tbc Tbc1d15-17 TBC1D16 Tbc1d22 TBC1D23 TBC1D5 TBC1d7 Tbc1d8-9 Tbcd Tctp Tomosyn Trmt112 Tsc1 tsg ttm50 tum vap wdb wkd wrd

Identifier: GO:0008047
Parent terms: is a enzyme regulator activity; is a molecular function activator activity
Child terms with annotated genes: GTPase activator activity (86); acetyltransferase activator activity (5); cyclase activator activity (3); peptidase activator activity (18); kinase activator activity (37); phosphatase activator activity (10); DNA polymerase processivity factor activity (4); lipase activator activity (2); DNA topoisomerase type II (double strand cut, ATP-hydrolyzing) activator activity (1); ubiquitin-protein transferase activator activity (5); tRNA ligase activator activity (1); tRNA methyltransferase activator activity (1); nuclease activator activity (1)
